hsa-miR-196a-5p (part 1 of 3)
Homo sapiens, DIANA-TarBase v9

Targets supported by CLASH (6):
- PGAM1 (phosphoglycerate mutase 1)
- GSTK1 (glutathione S-transferase kappa 1)
- CKAP2L (cytoskeleton associated protein 2L)
- SH3GL3 (SH3 domain containing GRB2 like 3, endophilin A3)
- KIF18B (kinesin family member 18B)
- RPL17-C18orf32 (RPL17-C18orf32 readthrough)

Targets supported by CLASH, Chimeric fragments, HITS-CLIP, PAR-CLIP (1):
- SRRT (serrate, RNA effector molecule)

Targets supported by CLASH, Chimeric fragments, PAR-CLIP, qCLASH (1):
HOXB8

Targets supported by CLASH, HITS-CLIP (1):
- POTEM (POTE ankyrin domain family member M)

Targets supported by CLASH, HITS-CLIP, PAR-CLIP (13):
ZNF581, RFC2, GOT2, GLTP, RPS2, NOTCH2, CASP3, ATP1A1, GMFB, TSKU, HOXC8, PROSER1, TUT4

Targets supported by CLASH, HITS-CLIP, PAR-CLIP, qCLASH (2):
MT-CO3, MT-ND4

Targets supported by CLASH, PAR-CLIP (5):
ATG16L1 BRMS1L CHP1 MRPL35 SELENOK

Targets supported by CLASH, PAR-CLIP, qCLASH (1):
- MT-ATP8 (mitochondrially encoded ATP synthase 8)

Targets supported by Chimeric fragments (13):
- ASNS (asparagine synthetase (glutamine-hydrolyzing))
- LSM6 (LSM6 homolog, U6 small nuclear RNA and mRNA degradation associated)
- ZNF461 (zinc finger protein 461)
- EBP (EBP cholestenol delta-isomerase)
- HOXA13 (homeobox A13)
- HEY1 (hes related family bHLH transcription factor with YRPW motif 1)
- UPF3B (UPF3B regulator of nonsense mediated mRNA decay)
- ALX1 (ALX homeobox 1)
- MED17 (mediator complex subunit 17)
- ENPP4 (ectonucleotide pyrophosphatase/phosphodiesterase 4)
- CLNS1A (chloride nucleotide-sensitive channel 1A)
- DENND6A (DENN domain containing 6A)
- AKAP5 (A-kinase anchoring protein 5)

Targets supported by Chimeric fragments, HITS-CLIP (11):
CCT5, FAM216A, GPR27, LRRC8D, NFYA, NUDT15, POLDIP3, PPA1, PSMD7, TMEM170B, TOPORS

Targets supported by Chimeric fragments, HITS-CLIP, Luciferase Reporter Assay, PAR-CLIP (1):
HOXA5

Targets supported by Chimeric fragments, HITS-CLIP, Luciferase Reporter Assay, PAR-CLIP, qCLASH (1):
HMGA2

Targets supported by Chimeric fragments, HITS-CLIP, PAR-CLIP (118):
- ADPRS (ADP-ribosylserine hydrolase)
- AGO2 (argonaute RISC catalytic component 2)
- ANP32E (acidic nuclear phosphoprotein 32 family member E)
- ASAP1 (ArfGAP with SH3 domain, ankyrin repeat and PH domain 1)
- ASCC3 (activating signal cointegrator 1 complex subunit 3)
- ASPNAT (aspartate N-acetyltransferase)
- BHLHE40 (basic helix-loop-helix family member e40)
- C5orf24 (chromosome 5 open reading frame 24)
- CALM3 (calmodulin 3)
- CALU (calumenin)
- CAMSAP2 (calmodulin regulated spectrin associated protein family member 2)
- CAND1 (cullin associated and neddylation dissociated 1)
- CCDC47 (coiled-coil domain containing 47)
- CCT3 (chaperonin containing TCP1 subunit 3)
- CEMIP2 (cell migration inducing hyaluronidase 2)
- CHD1 (chromodomain helicase DNA binding protein 1)
- CHD4 (chromodomain helicase DNA binding protein 4)
- CNIH1 (cornichon family member 1)
- CTDSPL (CTD small phosphatase like)
- DDX24 (DEAD-box helicase 24)
- DDX6 (DEAD-box helicase 6)
- DESI2 (desumoylating isopeptidase 2)
- DICER1 (dicer 1, ribonuclease III)
- DNAJA1 (DnaJ heat shock protein family (Hsp40) member A1)
- DNAJB9 (DnaJ heat shock protein family (Hsp40) member B9)
- DR1 (down-regulator of transcription 1)
- EIF4G2 (eukaryotic translation initiation factor 4 gamma 2)
- ERCC6 (ERCC excision repair 6, chromatin remodeling factor)
- ERF (ETS2 repressor factor)
- ESPL1 (extra spindle pole bodies like 1, separase)
- EXOC8 (exocyst complex component 8)
- FAM111B (FAM111 trypsin like peptidase B)
- FAM135A (family with sequence similarity 135 member A)
- FNDC3B (fibronectin type III domain containing 3B)
- FNIP1 (folliculin interacting protein 1)
- FOS (Fos proto-oncogene, AP-1 transcription factor subunit)
- GGPS1 (geranylgeranyl diphosphate synthase 1)
- GIT2 (GIT ArfGAP 2)
- GPRC5A (G protein-coupled receptor class C group 5 member A)
- GRPEL2 (GrpE like 2, mitochondrial)
- HMGB2 (high mobility group box 2)
- HMGCS1 (3-hydroxy-3-methylglutaryl-CoA synthase 1)
- HOXD8 (homeobox D8)
- HSPA8 (heat shock protein family A (Hsp70) member 8)
- HSPA9 (heat shock protein family A (Hsp70) member 9)
- ITGB8 (integrin subunit beta 8)
- KDELR1 (KDEL endoplasmic reticulum protein retention receptor 1)
- KMT2C (lysine methyltransferase 2C)
- KPNA6 (karyopherin subunit alpha 6)
- LMNB1 (lamin B1)
- LRIG3 (leucine rich repeats and immunoglobulin like domains 3)
- MAP3K9 (mitogen-activated protein kinase kinase kinase 9)
- MIDN (midnolin)
- MIEF1 (mitochondrial elongation factor 1)
- MYBL1 (MYB proto-oncogene like 1)
- NAP1L4 (nucleosome assembly protein 1 like 4)
- NARS1 (asparaginyl-tRNA synthetase 1)
- PDCD4 (programmed cell death 4)
- PERP (p53 apoptosis effector related to PMP22)
- PHC3 (polyhomeotic homolog 3)
- PITHD1 (PITH domain containing 1)
- PLEKHA1 (pleckstrin homology domain containing A1)
- PMAIP1 (phorbol-12-myristate-13-acetate-induced protein 1)
- PNPO (pyridoxamine 5'-phosphate oxidase)
- PPP1R15B (protein phosphatase 1 regulatory subunit 15B)
- PPTC7 (protein phosphatase targeting COQ7)
- PRDM4 (PR/SET domain 4)
- PREPL (prolyl endopeptidase like)
- PRR12 (proline rich 12)
- PSMB2 (proteasome 20S subunit beta 2)
- PSME4 (proteasome activator subunit 4)
- RAB29 (RAB29, member RAS oncogene family)
- RDH10 (retinol dehydrogenase 10)
- RGS16 (regulator of G protein signaling 16)
- RHOA (ras homolog family member A)
- RLIM (ring finger protein, LIM domain interacting)
- RNASEH2B (ribonuclease H2 subunit B)
- RNF44 (ring finger protein 44)
- SACK1D (scaffolding CK1 anchoring protein D)
- SDE2 (spliceosome associated SDE2)
- SF3B1 (splicing factor 3b subunit 1)
- SLC16A1 (solute carrier family 16 member 1)
- SLC35A4 (solute carrier family 35 member A4)
- SLC7A1 (solute carrier family 7 member 1)
- SLC9A7 (solute carrier family 9 member A7)
- SLFN11 (schlafen family member 11)
- SMAD7 (SMAD family member 7)
- SMG7 (SMG7 nonsense mediated mRNA decay factor)
- SOWAHC (sosondowah ankyrin repeat domain family member C)
- SPTSSA (serine palmitoyltransferase small subunit A)
- SRP9 (signal recognition particle 9)
- SRPK1 (SRSF protein kinase 1)
- SRSF11 (serine and arginine rich splicing factor 11)
- SSX2IP (SSX family member 2 interacting protein)
- SYNCRIP (synaptotagmin binding cytoplasmic RNA interacting protein)
- TENT4B (terminal nucleotidyltransferase 4B)
- TES (testin LIM domain protein)
- THAP2 (THAP domain containing 2)
- TM9SF3 (transmembrane 9 superfamily member 3)
- TMEM121B (transmembrane protein 121B)
- TNPO1 (transportin 1)
- TRIM41 (tripartite motif containing 41)
- TSC22D3 (TSC22 domain family member 3)
- UBE2K (ubiquitin conjugating enzyme E2 K)
- UBE2W (ubiquitin conjugating enzyme E2 W)
- VAMP3 (vesicle associated membrane protein 3)
- VANGL1 (VANGL planar cell polarity protein 1)
- WDR74 (WD repeat domain 74)
- XBP1 (X-box binding protein 1)
- XPO5 (exportin 5)
- XRCC5 (X-ray repair cross complementing 5)
- YIPF3 (Yip1 domain family member 3)
- YWHAB (tyrosine 3-monooxygenase/tryptophan 5-monooxygenase activation protein beta)
- ZFAND6 (zinc finger AN1-type containing 6)
- ZMYND11 (zinc finger MYND-type containing 11)
- ZNF100 (zinc finger protein 100)
- ZNF146 (zinc finger protein 146)
- ZNF280B (zinc finger protein 280B)

Targets supported by Chimeric fragments, HITS-CLIP, PAR-CLIP, qCLASH (3):
- MT-ND5 (mitochondrially encoded NADH dehydrogenase 5)
- CD164 (CD164 molecule)
- GATA6 (GATA binding protein 6)

Targets supported by Chimeric fragments, PAR-CLIP (28):
ACSL4, CDKN1B, WBP1L, L3MBTL2, NKRF, P2RY1, RAB2B, ZNF254, ASF1B, ZNF224, TSPAN6, TIPRL, RSL1D1, ZNF121, EEF1A1, ARL8A, KRABD2, DEGS1, CASP8AP2, FAM241A, YARS2, NXPE3, TIMM23, KPNA2, AHR,
SLC71A2, HOXB7, MID1IP1

Targets supported by HITS-CLIP (2590):
SNAP91, SHANK2, DHX57, PPM1E, TELO2, MVD, SPRY1, MAP2K1, EXOC2, HEATR5B, GAD2, PCDHAC1, GUCY1A2, ADCY5, LEPR, ITSN1, ATP6V1D, ARHGAP20, HDX, SNX14, SRRM4, SLC31A2, SORL1, TTLL5, PNPLA7,
ISY1, WDR17, PRMT3, AIFM1, ENSG00000272897, BUD23, GIMAP4, POLR2L, KALRN, RAPGEF4, ITIH5, PCDHA9, ZFP3, PPDPF, MAD1L1, FBXO32, S100A10, RWDD2A, EPCAM, SARNP, DYRK1B, LRRFIP2, GIGYF2, DGKB, FRMD3,
RIMBP3C, TRPT1, KRT17, MATN2, WASHC4, NME1-NME2, ZC3HC1, ENSG00000285943, ENSG00000288671, ENSG00000266086, PAPSS1, GAS1, DTWD1, TSHZ1, HCAR1, ADSL, CDC40, BNIP5, RBM14-RBM4, ALPK1, COL18A1, B4GALT4, MCPH1, EOMES, DHX32,
CRYBG3, DNAJC12, QTMAN, TC2N, WBP4, MISP3, HIC1, ISLR, H1-10, JPH4, KCTD16, HOXC5, PRDM15, DNPH1, PCF11, ENSG00000285897, POLR2I, NADSYN1, FRAT2, SULF1, APLP1, AHI1, VTI1A, PPIP5K2, RELT,
ACOT9, SEC24A, RPL27, RCBTB2, PGR, GRIA3, USO1, RPE, ENSG00000272916, SERPINB1, ENSG00000255339, IER3, UNC13D, SYNJ2BP, RTN1, METTL26, RIN3, NSF, NECTIN4, XPNPEP1, SCD5, CFAP43, SLC25A40, OTOGL, NIPAL2,
GAREM1, TRABD2B, ENSG00000289027, PRR13, CHST2, ITPKA, EXTL2, FNDC4, TUBE1, EPHA1, TENM4, KLHL25, C9orf78, AHRR, NDN, PRRX1, HSPA1A, HLA-DQB2, HARBI1, KDM4C, PKMYT1, SOAT1, CYP46A1, ADSS2, JMJD4,
MMAB, RINT1, ATG10, METTL2A, HAS2, MON1B, ENSG00000291240, DOP1B, FRRS1, SNED1, SLC35D1, SELENOT, FBLN7, ENSG00000285245, CFTR, MAP7, SLC7A2, TRIM6-TRIM34, LTBP1, KLHDC7B, ENSG00000288564, GPR160, SCN9A, VDAC2, COG7,
COQ9, IL1B, CORO2B, SLC1A1, GFPT2, MAN1B1, EPN3, FOXM1, SLC7A4, ING3, PROSER3, CCNE1, VSTM4, CTH, RASL12, B2M, NEGR1, CCP110, EML6, RTN4IP1, MAP4K5, CYLD, SLC33A2, DKK3, PABPC4L,
AK7, ARAP1, ACSS2, PCDHA8, MLH3, UQCR11, KIF21A, IGF1, PDIA4, CNOT2, NKAPL, HACL1, SLMAP, ADRA2A, ACAD9, NUP107, KLHL13, FBXO17, HSD17B12, SLC7A14, HIP1R, ENSG00000271741, POGLUT1, ENSG00000277971, SOX11,
ENSG00000287856, PCDH17, DNAJC25-GNG10, YAF2, SYTL2, PUS1, NALCN, CORO2A, SAMHD1, ENSG00000267228, ERBB4, ANGEL2, CCDC92, GPT, COX6A1, HDGFL3, TBC1D32, APCDD1, AFAP1L2, PRDX6, TIFA, SIN3B, FOXN1, DOCK9, TAF4B,
ENSG00000250264, C1orf115, NHSL2, SPOUT1, MROH1, TMTC2, ANK3, PPFIBP2, ECI2, GDF6, DDX49, CELA2A, ABCA3, PTDSS2, KIAA0040, TMEM182, PITPNB, IQGAP1, TSEN2, DYNC1LI1, PCOLCE, ENSG00000283321, AC079447.1, CHID1, ACVR1,
ANK2, SMOC1, SYT13, MELK, DENR, UBTD1, EFEMP2, ENSG00000258653, DDX11, IL17RE, PLSCR1, LMTK3, PNLIP, SUZ12, ENSG00000269547, COL11A1, NLGN3, NR2C1, LMO2, TGFA, TMEM165, LARP7, ZNHIT6, DTD2, KIAA0319L,
PLPP1, LAS1L, F2, LAMA2, TRPC1, MPPED1, DNAH14, SLC22A1, ZNF286A, TBC1D7, DLX5, H2AC6, ARFGAP2, CDON, STRADB, DOCK11, TRIM37, MYO5C, NOSIP, CD320, TYW3, GPX3, FBXO11, TRMT13, TUBA3C,
IQGAP2, CNNM1, CENPP, PSMB7, CUBN, ENSG00000141979, LIPT2, CDK5RAP3, NELFB, PDZRN3, ZNF219, SKA2, PIGQ, IGSF11, HPS1, POMP, MRPS27, SLC7A8, PRKG2, PHACTR1, DENND4A, CD93, EPDR1, CCDC120, VWA8,
MAP9, P3R3URF-PIK3R3, HHATL, ZNF703, NSUN7, CNTNAP4, SCRN3, UBR1, ENSG00000267318, ENSG00000288637, TMEM62, CFAP300, SRD5A1, PTPRN, KCNQ5, GLOD4, PCDHA6, MALSU1, SUMF1, BRAP, VPS26B, SLC27A3, LIPE, BMAL1, ITGA6,
ZYG11B, ENSG00000283580, SMIM14, ZNF407, RMP24, GPR37L1, GLI3, SPA17, BDP1, SIPA1L2, NEMP2, ACY3, DHRS7, TMPRSS13, DLGAP2, BRD8, MACROD1, ATXN7L2, DIP2A, ENSG00000285991, CDC14A, DDX1, ENOX2, CAT, CDYL,
NRCAM, ENSG00000266302, MND1, THY1, ANKRD28, DCAF11, BCL2L1, TSR2, ARB2A, VEGFC, RAE1, UBE2J2, PTPN21, FGD6, REEP4, ACAP2, ZNF808, CAMK2B, ENOX1, ANKS1B, JAK1, IGFBP5, NALF1, AZI2, RCL1,
CLSPN, IRS4, DDX52, ARL15, ENSG00000284461, COL16A1, CNKSR3, SLC14A2, ZFYVE19, ASCL2, ENSG00000285130, PHTF1, FAM13B, FBXW8, SYNM, PLXNB3, SLC29A2, PCDHGA4, RIN1, SEMA6D, MPV17L, DGKZ, STAT5B, CCDC25, MICU1,
ALX4, ABCD1, MFSD8, PRRC2B, ARMC9, THSD8, KAZALD1, ZNHIT1, FLOT2, FLCN, TP53BP1, LOXL4, GPR153, ENSG00000288710, ENSG00000290315, SNURF, ZFYVE21, DIABLO, DSCAM, NT5DC3, MTHFD1, SLC25A29, SALL4, PCDHA7, ENSG00000262560,
SKIC8, TRAPPC11, TOGARAM1, ENSG00000251184, VDAC3, HACE1, ZNF354C, ENOSF1, RASSF2, SEPT5-GP1BB, BEND6, DDB2, EDA, RSRP1, AIRIM, PLTP, GPR85, SEC22B, MED31, PIEZO2, RNF8, UBA7, MAN2B1, ENSG00000256646, HABP4,
IST1, WT1, PDHB, ICMT, TYSND1, PROX1, ENSG00000258674, ST8SIA6, USP18, NASP, LARGE1, MOXD1, CASTOR1, PAIP2, KHDRBS3, FRRS1L, IVNS1ABP, TBCE, HADH, PANK1, RSRC2, ABAT, UFSP1, DCPH1, MAP3K12,
CMTR1, COL1A1, CES3, USP4, APOB, NT5C3B, OSBPL5, CMTM3, PAXIP1, SYCN, POLA2, ASTE1, TIA1, FAU, CSTF3, TMEM100, CCDC158, C8orf44-SGK3, TSLIG3A, PSMC2, SLC16A2, TSNAX-DISC1, B3GNT8, PI4K2A, IKZF5,
OPTC, HERC3, SCN1A, TBCD, MYCN, UNC80, TICAM2, UNC5A, NUP214, GMDS, ZNF662, SDHAF1, DENND1A, ENPP2, ENSG00000267059, ZNF699, MTARC2, ACADS, TTC8, SPSB1, PCDHB14, FBXO22, PLEKHA8, CARTPT, SPSB4,
ORC2, ARHGAP32, ENSG00000288894, CLIC3, STRN3, MEIS1, H2AC15, COL15A1, RTKN2, PLPPR4, ENSG00000280893, PRMT5, ELAVL3, STXBP5L, TENM1, GPR173, TMX2-CTNND1, SOX13, ZNF732, MRPL2, F2RL2, ARHGAP10, B3GAT3, LRRC7, CCDC142,
NFXL1, AFG1L, ZBTB47, METTL17, GPX1, MRPL57, EFCAB12, C1orf50, MUC19, MAD2L1BP, MRPL47, ENSG00000285446, ENSG00000284431, NSMAF, LNPK, PORCN, SCFD2, BRF2, TEX15, ENSG00000254536, SELENOF, MAP3K4, MICA, MCCC1, NID2,
ENSG00000264813, UCKL1, CHRNB2, HIVEP2, MDN1, TMC5, ANKH, MYBL2, CCDC51, LSM14B, RNF180, VAT1L, PKHD1, MPHOSPH9, CHRNA3, PITPNC1, ATP9A, WBP1, EIF1AY, CENPV, CARM1, KAT2B, FSCN2, PPAT, KCND1,
PTGER2, KCNA3, PTGIS, PDGFC, SLC16A10, IL18BP, TTN, PCDHB3, AFG2B, TMEM61, FBXL5, TRIP12, GPR137C, DYNC1I2, HENMT1, H2AJ, ENSG00000283515, PPM1K, BBS2, SEPTIN7, PKIA, NME2, ME2, CNKSR2, BNC1,
ENSG00000262730, ASAP2, POP5, NOXRED1, KANK1, AMIGO2, APAF1, HOXC4, SLC6A1, USP13, TRIM6, MRPL45, RPF2, CD24, RAB5A, ZNF280D, CACNA2D2, SLC66A3, ATP7B, ARHGAP11B, WDR75, NDUFB1, NOTCH2NLB, RTF1, BAMBI,
SELENOP, PLA2G4A, TULP2, PLCB4, CELSR1, UBOX5, CRYBG1, PEDS1-UBE2V1, SENP3-EIF4A1, SHLD3, DPP3, LRRC32, SCNN1A, TIMM17B, CAMK2A, MRPL10, GABRR2, MTFP1, IRAK3, RBKS, PHF20, ZMYM6, ARHGAP12, RAB34, DNAJC11,
NOL8, RBM6, NREP, NARF, ACTC1, TBC1D16, GPKOW, COL7A1, IFT56, EOGT, CEPT1, SELPLG, COA6, SULT2A1, FAM217B, CACNA1C, HECTD2, ALB, CEP250, SENP3, ENSG00000260371, MYH10, DTNBP1, NAT14, GCC2,
DENND6B, NBPF1, FUT8, KDM2B, LYPD6, SPG21, ALDH2, FRY, CAMKMT, RNF7, NBEA, ACTR1B, PLPP6, SMDT1, PCDHA5, CTBS, PRPF6, BICC1, F10, ENSG00000286235, NDEL1, CD109, KDM5D, RAB37, GABARAPL1,
ENSG00000203546, ATP5MGL, CADPS, HOXC11, NFATC4, FADS2, PACSIN2, MSANTD2, OPHN1, RAB9B, STON2, GK5, CREB3L3, NEDD8, NDST3, EFL1, CELF3, BECN1, RNF216, RAP1GDS1, ENSG00000264058, TMSB4X, FOXF2, RNF144A, ENSG00000285253,
CCDC138, EVI2A, H4C13, UBR2, OSBPL10, MRM3, ENSG00000257767, PDZD2, TBC1D12, TRMT61A, FAM204A, YJEFN3, CNPPD1, METAP2, EPHA4, FBXO10, DCLK2, IKBKE, ENSG00000284989, CLMP, TRIM39, AFG3L2, UGDH, PSEN1, PPP2R3B,
MFAP3L, RAB27A, SYTL5, ODAD4, PDCD6-AHRR, HOMEZ, CLEC16A, SNU13, CDC42EP2, NDNF, THEM4, EHD3, VASH2, AMFR, ENSG00000267157, IGFBP7, CIMAP1C, ASB8, STUB1, MN1, STK39, PCSK7, ATXN7L1, MATR3, MTHFD1L,
CCDC71L, ERG, FAM219B, ENSG00000285708, SLC27A2, PGAP1, TUSC1, NOB1, TEX30, MSH5-SAPCD1, ENSG00000285505, KIAA0586, ATF6, SCN3B, GPN1, ANKRD39, PNRC2, CYB5R3, SUN2, MAP3K7CL, DET1, NUCB1, ARMC8, EIF3CL, LRRC1,
ENSG00000258728, ZNF383, ENSG00000268173, ORC4, AKAP9, CDCA7L, ZNF26, MRPL33, SPATC1L, LRP1B, MMP16, ZNF277, MANF, ARPC4-TTLL3, SLC7A10, TARS3, GZF1, HMGN4, RFX3, APBB3, PTH1R, EIF2B2, ARMC10, KCTD15, ATP6V0A1,
CACNB2, ZNF200, ECPAS, CREB3L1, ANAPC4, NPTX2, OR8G1, PGBD5, UVRAG, SOD2, MAP10, OSBPL7, DDRGK1, MIER2, SLC25A20, PCDHA12, PROKR2, DDX10, HMOX1, CKS2, GPR137B, FST, CARS1, CDC42BPA, PPP1R12A,
SALL2, SINHCAF, SAP18, IPO13, ANGPTL2, ARL2-SNX15, ADAMTS1, DTNB, B4GALT6, MSX1, RHOG, ELAPOR2, GLS2, ZSWIM9, PTGER4, ZNF346, NIPA1, PPP1R13B, FBLIM1, ALDH6A1, ZXDC, GPC5, H2BC6, TYW5, BHLHE41,
DPY19L1, ENDOG, NFASC, SAR1B, EBAG9, TMC7, WWP1, TMEM229B, ANKMY2, REG1A, GLIS1, RLIG1, AK9, CXCL12, TDRD1, RHBDD1, DAP, KIF21B, GLUD2, C6orf141, MAP1LC3A, DNAAF9, PARP6, ETNK2, TIMM29,
USP45, PANK4, TMEM63B, TYRO3, ZNF530, KIF3B, ZNF263, TLCD4, PHYKPL, CC2D2A, DAGLA, TEX14, HTATIP2, ARFIP1, CNTNAP5, SERPINF2, KIAA1755, CNTROB, TPP1, NR0B1, PCYOX1L, PHF20L1, DHODH, ARNT2, ARG1,
AKAP12, UPF2, ACOX2, HCFC2, H1-3, ZNF74, ZNF891, RGS19, FLT1, SSBP2, NSUN2, CAMKK1, SLC22A23, FRMD4A, SUPT6H, NEDD4L, SMU1, ENSG00000272410, PCDHGC4, TACSTD2, KIFAP3, ERV3-1, TTLL7, SLC25A26, ITM2A,
SPI1, PLS1, NEK6, ROCK1, STRBP, SIM1, RNFT1, PCDHA4, TOP3A, KBTBD11-OT1, PODNL1, NCAM1, PHKG1, ATP6V0C, DCDC2, ZC3H15, PSMD6, BIVM-ERCC5, TMEFF2, SERPINH1, DUT, HDHD2, WDR20, PTPRD, ACTRT3,
SLC34A2, CILK1, ARX, RHOBTB1, RBM24, PSRC1, POC1B, PHAF1, TBCCD1, PHLDA2, DNAJC21, RNF144B, SLC38A4, GIPC1, ADGRB3, CABS1, C1GALT1C1, SMAD6, ERLEC1, ENSG00000267022, MAP2, SLC4A5, ITGB3, RNF146, MR1,
SRGAP3, BBS1, SYT17, PDE8A, NSFL1C, CGNL1, TBR1, SUB1, ENSG00000255330, ITGB5, NYNRIN, MAFK, GPAT3, PPA2, ORM1, ARHGAP8, TMCO4, ZNF385D, FHIP2B, EIF6, ENSG00000287725, PCDHGA9, TRPV2, HMGCS2, WDR48,
SEMA5A, ENSG00000285330, TCP1, STARD10, SMPD3, N4BP2, ENSG00000288698, COX10, MMP17, ZBTB12, CALHM5, ALG13, FLI1, TADA2A, KIF1A, TBX4, P4HTM, TMEM45B, RPL36AL, CPLX1, ACHE, POLR3B, PCDHGB5, ATG7, MTG1,
GEMIN8, ENSG00000259753, ENSG00000276087, AKTIP, CPXM1, IFT172, FAT3, EML2, PRPF38B, ANO6, PKP2, INAFM1, ZNF493, VWF, C5orf63, FANCF, PLIN2, TOX3, TDRKH, RNF157, TST, ENSG00000285942, URB2, MECR, GUCD1,
RMND5B, COX18, EVL, MAP3K11, ZRANB2, IRF6, DLC1, PLBD1, C11orf98, SELENOM, GRIN1, PIGU, RABGAP1L, EXO1, RRAGC, AEBP1, RCHY1, TWSG1, ATP8B4, RNF11, E2F3, BCAN, ANO10, GLIS3, KCNK13,
IFNGR1, TMEM35B, CEP83, SNX24, PCCA, HAPLN3, IAPP, SMC5, GPM6B, POGLUT3, HS6ST3, NPTN, STXBP5, C6orf47, ENSG00000285641, MXRA5, RAI14, BORA, HIBADH, ZNF841, CPAMD8, RPGRIP1L, ZBTB16, FN3K, ABCA1,
SLC4A8, GEMIN2, ENSG00000289747, VPS29, ACAD10, LINGO2, STAT5A, INPP4B, PCDHA11, CISD1, PRP4K, CCL7, MFSD11, GPD1, LAMA1, RFXAP, LMX1B, DOK4, ERCC5, TPST1, SCG3, SCARA3, NHERF2, SVEP1, MPPED2,
HMOX2, CSPG4, LRCH3, BCR, OBSL1, MPC1, AFP, SKAP2, NLRX1, CPNE7, UHRF2, ENSG00000244255, FUT4, TMEM196, TEX2, ART4, ARAF, MFF, ENSG00000214265, ANAPC7, LIG3, EXOC5, SLCO3A1, PIGG, SPAG4,
TPD52L1, ZRANB3, MYOM1, ENSG00000258830, SH3D19, ENSG00000271949, ADAM11, SLC40A1, KIFC1, A4GALT, ANKRD18B, PODN, SLC12A5, ZBTB21, LRRN3, MED14, SEPTIN4, THOC1, LCMT1, NPEPL1, RGS2, KRTAP11-1, RPS6KA1, PCDHA3, DNAJC24,
ENSG00000249773, ATM, ENSG00000267740, CAPN3, ADAMTS5, PSMC5, HLA-B, GOT1, MSH5, HHAT, SERPING1, PREX1, HYAL2, BET1, ABCC2, CSK, THRB, PRPSAP1, JKAMP, MVB12B, NPHP4, SCGB2B2, CREM, SYTL1, ENSG00000291312,
HSD17B14, PKD2, RHOV, ODAD1, FKBP7, SLC25A15, LMTK1, RBM38, ADI1, AMOT, BLVRB, INKA1, XYLT1, MTIF2, SYT7, SLC26A11, USP7, SPAST, ATP6V1G2-DDX39B, BAZ2B, PDHA1, CHCHD5, SMIM10L1, CCDC83, MRS2,
TRIM26, MDGA2, GPRASP2, TMEM178B, ARL8B, SKA3, AMDHD2, ZMYND19, DDX19B, SLC4A10, RNF130, ENSG00000261832, ERGIC3, THBS2, LRFN5, H2AX, ECT2, LOX, ENSG00000267303, MAGI2, CENPE, RASA4, PSMA2, FOLR1, CASP5,
TIGD5, NOC3L, TEP1, NDUFB10, THOC6, ELF5, KBTBD11, NICN1, CNOT10, DKK1, TECTA, ENSG00000284952, RPIA, ABRAXAS1, HNRNPUL2-BSCL2, TRMT11, MAMDC2, MRPS22, RHBDD3, KIF11, ENSG00000262304, PPP1R36, RHPN1, CDK10, TTYH2,
MTMR6, CPM, SCCPDH, PER3, ABCB6, SRSF7, SLC6A4, FAM47E-STBD1, LAMA4, CD248, ST3GAL5, TBC1D31, SYN2, FSTL4, ANAPC16, RAD17, ENSG00000256861, SRSF4, GPR37, RALGDS, PPP2R3A, ALDOA, PCDHGB6, ENSG00000266076, ENSG00000142539,
MCAT, CELF4, OPALIN, PCDH11Y, SLC35A3, RUFY1, KLHL32, KCNK15, ENSG00000285238, SOWAHA, TMEM135, CEP164, INSM1, NKD2, IFNAR2-IL10RB, SERTAD4, GTF2I, EPHA3, ZNF84, LPIN3, AMPH, SCHIP1, SIX5, LRP12, RTTN,
DNER, DNM3, CACNA2D1, MRPL3, IL11RA, SUMO1, DCUN1D3, LOXL1, TMEM108, MKKS, ATP6V1E1, YEATS4, HR, FAAH, ZNF521, PCDHGB4, PIBF1, POLG2, OXNAD1, PTP4A1, PEBP1, SCN4B, FMC1-LUC7L2, TMEM8B, TCEA2,
ROR1, ENSG00000267618, TMEM106A, ENSG00000262526, RAB4B-EGLN2, ARMCX2, RTN2, DSC2, CRACDL, TCEAL4, U2SURP, DCTN6, CHTOP, PDCD10, HERC5, NRXN2, H4C3, NRN1, MARVELD1, SH3BGR, ENSG00000267168, MYO5B, MED15, HAPLN1, STAM,
CHST11, PLA2G4F, NAP1L2, CASD1, COBL, GALK2, ENSG00000264324, ENSG00000283189, NDUFA6, PYCARD, CAB39L, SLC26A2, COL6A3, ENSG00000256500, INPP4A, FAM114A2, AMIGO3, NOVA1, KLHDC1, ENSG00000249967, MSRB2, RABAC1, NFKBID, TSPOAP1, BRD3OS,
SLC24A3, ELL2, PRMT9, NT5DC2, MZF1, GRINA, TMEM132B, AGAP3, KRABD3, PCSK9, RSPRY1, BEND3, TBC1D17, NAV2, DDX50, NKAP, ZSCAN32, TCAF1, ENSG00000266997, CYP4F22, ABCF1, SPPL2A, B3GLCT, H2AC18, LIPT1,
RPS10-NUDT3, BRCC3, CCN5, PLEKHA7, IRF2, LRRC4B, TMTC4, ENSG00000261732, PPP1R3C, C8orf88, INAFM2, CAP1, TMEM203, AP3M2, GAL, FOXA2, THBS3, SPECC1L-ADORA2A, DHRSX, UBE2F, DOCK3, SAAL1, GBP2, CNPY2, KRT13,
KCTD12, FBXO33, TMUB1, GABBR2, TMEM47, NBAS, TRIM59-IFT80, PADI2, LRPAP1, BCKDHA, NCKAP5, PCDHGC3, FAAP100, BRD1, NEDD4, NUPR1, HOXD4, ACTL8, HOXA4, IFT54, P3H3, ADISSP, IFT70A, MCOLN3, KLHDC7A,
CHRNA2, RCAN1, TSPAN1, HLA-DQB1, MMP2, PCDH19, SHPRH, MEA1, PCDHB12, MAP1A, PCSK2, ERCC3, DHX35, STC1, RNF2, AKIRIN2, RIOK2, GDAP1L1, ENSG00000285901, CADM2, ATP2B3, NSA2, UGT1A3, RCSD1, TRHDE,
ENSG00000268465, DPP10, FAM53B, FUBP1, GMPS, NR1H2, ENSG00000283761, RASA3, CARHSP1, BCAP31, PPIP5K1, DNAAF11, SRXN1, NWD2, FUT9, GMEB1, ELMOD1, MYRIP, KIF26B, BRINP3, FBXL7, SLC11A1, RIC8B, ALOX5, IL13RA2,
XKR4, TSSC4, HTR5A, PCDHA13, PSMD8, LURAP1L, FYCO1, C6orf62, ATAD2B, HRH3, FGFR3, FLVCR1, DERPC, NIPA2, GPATCH2, AFG2A, MLH1, ARPC1B, ENSG00000283228, PLAAT3, DENND2C, TLR6, HSPA1B, LCAT, SLC46A1,
HECA, CHSY3, KRT5, IDE, TAX1BP3, KRI1, SLIT2, ADCK1, CRISPLD2, AIMP1, CGAS, ARFGAP3, SLITRK6, SCG2, ACAA2, GLB1L, PCDHA1, PLXNC1, SYT9, LYSET, GTF3A, RSPH3, HSF2, HAUS6, LRRC61,
CWF19L2, ENSG00000288721, ENSG00000285816, ELAPOR1, SPOP, BNC2, FBXW4, PHACTR2, PCDHA10, PBRM1, ENSG00000283782, RASGRP1, ZNF608, H2BC14, PAPPA, RARG, KCNC2, STX5, COG3, AGPS, LIN7C, LSS, WWC2, RBFOX1, TSPAN13,
FBXO16, PAX2, RPS3A, PCGF1, HMG20A, LRGUK, BIVM, ABCD3, BMF, CHURC1-FNTB, STX12, SLC67A2, RAD50, SEC22A, SLC67A1, DNMT1, LCA5, STXBP6, USP48, ENSG00000260537, OBSCN, VSNL1, ESPN, DEGS2, BGN,
NDUFV1, COL5A3, STRA6, FAM124A, IBSP, TTF1, ACTR2, ENSG00000167774, ITPKB, HACD3, H2AC16, ISY1-RAB43, ARL9, NOL3, NBPF19, NPR1, IFITM10, P2RX5-TAX1BP3, ENSG00000255508, LAPTM4A, GJC2, CLN5, COL14A1, KGD4, BIN3,
NOS1, ENSG00000289724, P4HA1, TP53RK, LRRC4, ADGRD1, CDC123, NAMPT, CFAP410, ARMCX3, COG4, IDS, GC, EMB, GJD3, STX16-NPEPL1, LRRC42, PCDHGA7, XRN2, NTRK3, CYP7B1, TXNIP, CCIN, LBHD1, RNF128,
KLHDC2, SPRY3, ENSG00000267477, GPR88, DNAL4, AGBL5, ZDHHC16, ADGRE3, COX19, CSNK1G3, ARHGAP42, EIF3E, C3orf70, MTLN, SPPL2B, SLC25A42, NADK, ALS2CL, LPXN, DDX3Y, UTP14A, SDK2, MYORG, PRPF39, CNFN,
LDAH, RASSF7, ZFP64, PCDH11X, DDX42, YPEL5, ZDHHC2, GSDME, PPP2R2D, ARSB, LSR, CRACD, NUP133, MUC1, ERCC6L, LHX2, PDIK1L, ENSG00000285779, FAM89B, TBX18, COL1A2, ENSG00000256206, PRIMA1, ENPP1, MAP4K4,
RANBP3L, MARK3, MME, STMN2, DIO2, RAPGEF6, PRELP, SHISA9, SLIT3, MTR, SNCAIP, MYLIP, THADA, XK, TTC39B, HNRNPUL2, GTPBP1, ELMO1, DUSP14, NDST2, ACTG2, ENSG00000286192, DDX60L, ERMAP, TRDMT1,
PTPRM, ZNF335, CD47, POLGARF, BOD1L1, ERO1B, RAB2A, DLST, SH3KBP1, DNPEP, FAM161B, PIANP, CXCL14, PPP3CB, ABCC8, ST7, EPB41, ENSG00000284820, NOTCH2NLC, HOPX, PPP4R4, OTUD3, CYB5R5, SLC33A1, CTSL,
PIK3R4, SDSL, BLVRA, AVIL, FIGNL2, SEPTIN5, CNTNAP3, RPS10, TNFAIP3, TSC22D1, FANCM, REXO5, PYROXD2, SRSF2, ADGRA2, ABHD3, LMCD1, NR2C2AP, RPS16, ZKSCAN4, RPL18A, PTGR1, DGKH, VPS54, RFFL,
FGD1, NPTXR, SRM, LDB2, APOOL, TTK, DUS2, NABP1, GFRA2, SERPINB6, ZSCAN20, ENSG00000125695, RAD51C, ACOX3, NEDD9, C17orf75, L2HGDH, TOMM6, MYLK, NT5DC1, MAPK8IP1, GNMT, ENSG00000258461, GSAP, CDO1,
JAG1, H2AC4, FNDC10, PTPRH, ZDHHC7, ZNF234, G6PC2, CDK1, CDH7, SYT1, R3HDM1, ID4, SIRT4, ZNF652, GRIA4, CHTF18, CFAP36, KLF10, VTA1, CYB5R4, ENSG00000282278, MOSPD1, OVCA2, YBX1, ZNF799,
KIF5C, TOR1B, CCDC85A, TNFSF15, ZNF879, TEAD4, MED1, TENM2, ING2, BRIP1, ENSG00000281348, IGFBP1, ZNF765, MED27, ENSG00000286231, GPR139, BDKRB2, EIF1B, ALPK2, NDUFC2-KCTD14, PTPN9, RMDN2, TPTE, SEC14L5, CTNNA2,
VPS45, USP33, NEURL1B, GBP3, GRB10, AP5B1, ENSG00000286185, DOCK1, SNX30, PER2, DLX3, ETS2, TRAPPC10, PLD1, TLCD4-RWDD3, PSMC1, SPTB, TSG101, MAPK8IP2, GEMIN7, ITM2C, MIF4GD, ENSG00000285854, GNB5, DISC1,
CYBA, CACNA1A, ELF1, MERTK, ZNF700, DDX59, FHL1, TAF2, TMEM14C, RASGEF1B, SIRAL2, PNMA2, RBMS1, YIF1A, SMC2, CORIN, ADCY9, DERL1, ADPGK, XXYLT1, ASCC2, FARP2, SPATA2L, NAV1, ANPEP,
PRADC1, ZC3H11A, CIAO3, LMLN, SYNRG, SLC9A8, FBXL12, ENSG00000288695, GAS2L3, PRUNE2, MAPT, PPFIBP1, ENSG00000284946, C1orf210, SIDT1, ATL1, SORCS3, SMIM43, PRTFDC1, CACHD1, USP35, DPY19L3, TBC1D4, PRR15L, CMTM4,
SPPL2C, SLC2A4RG, TCERG1, G6PC1, SRP68, C4A, PNPT1, ENSG00000260836, ENSG00000173867, PREX2, ZC3H6, ACTBL2, HSD11B2, CPNE4, TRPC5, C6orf132, VASH1, ICA1L, ABHD10, NMD3, FNBP4, KLHL22, WDR73, ALDH1L2, PTPRB,
RTL8B, ASAP3, H2AC19, TENM3, PPIC, TECPR1, SLC4A4, XKR6, ENSG00000273049, TAF11, ACD, AP3B1, CMBL, SIRT2, RELN, TRMT6, ENSG00000273398, TRIM7, PPP1R21, UTP11, ENSG00000268434, RGSL1, EIF2B1, ITGA1, PLCE1,
HERC4, FBXO34, LIPA, KYAT1, GREB1L, ELMO3, MYEF2, LIN52, GART, MAB21L1, IRX2, VAX2, HNRNPDL, ALX3, AFF2, KLHL29, CYFIP2, CTDP1, ETV6, RBM15, MAZ, TAF15, IL24, KLHL24, ACTR8,
SYNE2, BLOC1S5, GINM1, BEGAIN, KRT26, SPTLC1, DTNA, KIF5A, UBE2Q2, INPP5A, ATP1A2, HAT1, CHST8, PDE7A, ENSG00000285839, SDR39U1, ADAMTS12, NIPSNAP3A, TRPM4, NCAM2, WNT2B, ARHGAP36, MSTO1, SLC35D2-HSD17B3, CEP112,
ODC1, NOVA2, PTPRO, PAN3, DENND1B, ALS2, TPM3, ARID4B, ENOPH1, UTP18, RETREG2, SERPINB7, ECD, IFT80, SRSF8, ADM, DCN, ENSG00000273259, ENSG00000268193, SCRT2, C2CD4A, LOC122455342, ZNF670, DNM1, TFAP2C,
ARPC1A, XKRX, MYO6, PIK3R2, ATP6V1G1, SLC6A14, ZNRD2, DNAJC7, PCDH8, FOSB, CASTOR2, ZNF618, ENSG00000289690, UTP20, NFRKB, NEB, NEFM, SLITRK2, MRE11, N4BP2L1, SETD3, SAMD10, DUS4L, ALDH5A1, INTS13,
SLC35H1, VRK1, KLF7, ARL14EP, ZNF492, RGS5, MAGEE1, FERMT1, ZNF76, MAGOHB, NRROS, FBXO36, FKBP14, BCAS3, KLF9, ZHX3, ZNF606, NRBP2, POLR3E, MAOA, ITGA7, NAA35, MYCL, SNAI1, TNFRSF25,
CSF3, SYCP2, NOD2, TNFSF4, PPP1R12C, ENSG00000255439, NEDD8-MDP1, NECAB1, LOXL3, ZDBF2, ZFYVE9, MGP, DYNLT1, CRYZL1, MMP28, ST8SIA4, IFITM3, CALB2, SRSF3, PPIH, ENSG00000285283, CEMIP, STK25, INVS, SMIM3,
POLH, CSNK1G2, SHTN1, WASF3, BCL2A1, TUBB3, SYNE4, LRFN1, XPC, ATIC, SGCB, LIMCH1, GATAD1, OCLN, CATSPERG, TBX2, H2AC20, NTN4, AOX1, SERPINA3, LSM4, EHD4, DEPTOR, GRAMD2A, H4C8
